Transcription factor: Gata4 (GATA binding protein 4)
Species: Mus musculus
Database: TFLink, small-scale evidence

Targets (23):
- Adora1 (adenosine A1 receptor): chromatin immunoprecipitation assay, inferred by curator [GTRD, TRRUST]; PMID 27924024, 29087512, 10318839
- Amh (anti-Mullerian hormone): inferred by curator [TRRUST]; PMID 29087512, 18391526, 12907682, 10446911
- Hexim1 (hexamethylene bis-acetamide inducible 1): chromatin immunoprecipitation assay, inferred by curator [GTRD, TRRUST]; PMID 29087512, 27924024, 12119119
- Id2 (inhibitor of DNA binding 2): chromatin immunoprecipitation assay, inferred by curator [GTRD, TRRUST]; PMID 27924024, 29087512, 17559079
- Ankrd1 (ankyrin repeat domain 1): chromatin immunoprecipitation assay, inferred by curator [GTRD, TRRUST]; PMID 10477291, 29087512, 27924024
- Epor (erythropoietin receptor): chromatin immunoprecipitation assay, inferred by curator [GTRD, TRRUST]; PMID 21029371, 29087512, 27924024
- Ccnd2 (cyclin D2): chromatin immunoprecipitation assay, inferred by curator [GTRD, TRRUST]; PMID 27924024, 29087512, 22923619, 15464586
- Lrrc10 (leucine rich repeat containing 10): chromatin immunoprecipitation assay, inferred by curator [GTRD, TRRUST]; PMID 29087512, 23751912, 27924024
- Star (steroidogenic acute regulatory protein): chromatin immunoprecipitation assay, inferred by curator [GTRD, TRRUST]; PMID 15026184, 29087512, 27924024
- Mef2c (myocyte enhancer factor 2C): chromatin immunoprecipitation assay, inferred by curator [GTRD, TRRUST]; PMID 29087512, 27924024, 15464586
- Nppb (natriuretic peptide type B): chromatin immunoprecipitation assay, inferred by curator [GTRD, TRRUST]; PMID 23226341, 29087512, 27924024
- Dmrt1 (doublesex and mab-3 related transcription factor 1): inferred by curator [TRRUST]; PMID 29087512, 14673170
- Hesx1 (homeobox gene expressed in ES cells): chromatin immunoprecipitation assay, inferred by curator [GTRD, TRRUST]; PMID 29087512, 27924024, 15464586
- Tnnc1 (troponin C, cardiac/slow skeletal): chromatin immunoprecipitation assay, inferred by curator [GTRD, ORegAnno]; PMID 7935467, 27924024, 26578589
- Hspa5 (heat shock protein family A (Hsp70) member 5): chromatin immunoprecipitation assay, inferred by curator [GTRD, TRRUST]; PMID 16452489, 29087512, 27924024
- Myog (myogenin): inferred by curator [TRRUST]; PMID 29087512, 22773876
- Bmp4 (bone morphogenetic protein 4): chromatin immunoprecipitation assay, inferred by curator [GTRD, TRRUST]; PMID 29087512, 27924024, 15464586
- Spdef (SAM pointed domain containing ets transcription factor): inferred by curator [TRRUST]; PMID 29087512, 24472151
- Hhex (hematopoietically expressed homeobox): chromatin immunoprecipitation assay, inferred by curator [GTRD, TRRUST]; PMID 29087512, 10767553, 27924024
- Ifi204 (interferon activated gene 204): chromatin immunoprecipitation assay, inferred by curator [GTRD, TRRUST]; PMID 29087512, 27924024, 16556596
- Lhx9 (LIM homeobox protein 9): chromatin immunoprecipitation assay, inferred by curator [GTRD, TRRUST]; PMID 18577233, 29087512, 27924024
- Nppa (natriuretic peptide type A): chromatin immunoprecipitation assay, inferred by curator [GTRD, TRRUST]; PMID 14978031, 29087512, 27924024
- Nkx2-5 (NK2 homeobox 5): chromatin immunoprecipitation assay, inferred by curator [GTRD, TRRUST]; PMID 29087512, 27924024, 15464586
